Disease: retinal vasculopathy with cerebral leukodystrophy
Species: Rattus norvegicus
Database: Rat Genome Database disease ontology annotations
Description: A vascular disease characterized by adult onset of microvascular endotheliopathy resulting in central nervous system degeneration with progressive loss of vision, stroke, motor impairment, and cognitive decline that has material basis in heterozygous mutation in TREX1 on chromosome 3p21.31.
Identifier: DOID:0111567
Synonyms: CRV; hereditary cerebroretinal vasculopathy; retinal vasculopathy and cerebral leukoencephalopathy; retinal vasculopathy with cerebral leukoencephalopathy and systemic manifestations; RVCL; RVCL-S
Parent terms: is a autosomal dominant disease; is a vascular disease; is a retinal disease; is a Hereditary Central Nervous System Demyelinating Diseases
Evidence codes: ISO sequence orthology

Genes annotated directly (1):
- Trex1 (three prime repair exonuclease 1): ISO from CTD PMID:17660820 | susceptibility, ISO from OMIM
